Organism: Candida parapsilosis CDC317
Source: Gene Ontology annotations
Aspect: molecular function
Evidence codes: IEA electronic annotation

Genes annotated directly (3):
- CPAR2_213000 (uncharacterized protein): enables, IEA
- CPAR2_406010 (iron-sulfur cluster assembly protein): enables, IEA
- CPAR2_500230 (Mrp/NBP35 family ATP-binding protein): enables, IEA

GO term: ATP-dependent FeS chaperone activity
Binding to and delivering metal ions to a target protein, driven by ATP hydrolysis.
Identifier: GO:0140663
Synonyms: ATP-dependent FeS carrier activity
Parent terms: is a metallochaperone activity; is a ATP-dependent activity
